Organism: Sus scrofa
Source: Gene Ontology annotations
Aspect: biological process
Evidence codes: IBA biological aspect of ancestor; IDA direct assay; IEA electronic annotation; ISS sequence or structural similarity

Genes annotated directly (2):
- EPHX2 (epoxide hydrolase 2): involved in, ISS; IBA
- PLPP1: involved in, IDA PMID:1334090; IDA PMID:8702556; IBA; IEA

Genes annotated directly: involved in, IBA (7):
PLPPR1, PLPPR2, PLPPR3, PLPPR4, PLPPR5, SGPP1, SGPP2

Genes annotated directly: involved in, IBA; IEA (5):
- PLPP2
- PLPP4
- PLPP5
- PLPP3
- PLPP6

Further genes annotated to more specific terms (29):
- INPP1 (inositol polyphosphate-1-phosphatase)
- INPP5A (inositol polyphosphate-5-phosphatase A)
- PIP4P2 (phosphatidylinositol-4,5-bisphosphate 4-phosphatase 2)
- MTMR9 (myotubularin related protein 9)
- MTMR3 (myotubularin related protein 3)
- IMPA1 (inositol monophosphatase 1)
- INPP5E (inositol polyphosphate-5-phosphatase E)
- MTMR4 (myotubularin related protein 4)
- MTM1 (myotubularin 1)
- INPP5K (inositol polyphosphate-5-phosphatase K)
- INPP5D (inositol polyphosphate-5-phosphatase D)
- SYNJ2 (synaptojanin 2)
- INPP5F (inositol polyphosphate-5-phosphatase F)
- OCRL (OCRL inositol polyphosphate-5-phosphatase)
- BPNT2 (3'(2'), 5'-bisphosphate nucleotidase 2)
- IMPA2 (inositol monophosphatase 2)
- MTMR7 (myotubularin related protein 7)
- MTMR2 (myotubularin related protein 2)
- INPP5B (inositol polyphosphate-5-phosphatase B)
- FIG4 (FIG4 phosphoinositide 5-phosphatase)
- SYNJ1 (synaptojanin 1)
- MTMR8 (myotubularin related protein 8)
- INPP5J (inositol polyphosphate-5-phosphatase J)
- MTMR1 (myotubularin related protein 1)
- INPPL1 (inositol polyphosphate phosphatase like 1)
- LOC100739485 (phosphatidylinositol-3,5-bisphosphate 3-phosphatase MTMR6)
- PIP4P1 (phosphatidylinositol-4,5-bisphosphate 4-phosphatase 1)
- LOC106510645 (myotubularin-related protein 9-like)
- BPNT1 (3'(2'), 5'-bisphosphate nucleotidase 1)

GO term: phospholipid dephosphorylation
The process of removing one or more phosphate groups from a phosphorylated lipid, any member of a group of substances soluble in lipid solvents but only sparingly soluble in aqueous solvents.
Identifier: GO:0046839
Parent terms: is a dephosphorylation; is a lipid modification
Child terms with annotated genes: phosphatidylinositol dephosphorylation (29)
